Organism: Homo sapiens
Source: miEAA, miRBase Seed family mature

microRNAs (1):
- hsa-miR-181a-2-3p

microRNA set: CCACUGA
